microRNA set: ZSCAN25
Species: Homo sapiens
Database: miEAA, NPInter mature

microRNAs (4):
- hsa-miR-29a-3p
- hsa-miR-29b-2-5p
- hsa-miR-29c-3p
- hsa-miR-31-3p
